Disease: impotence
Species: Rattus norvegicus
Database: Alliance of Genome Resources disease annotations
Description: A sexual dysfunction that is characterized by persistent or recurrent inability to achieve or to maintain an erection during sexual activity.
Identifier: DOID:1875
Synonyms: erectile dysfunction; male impotence; male sexual impotence; sexual impotence
Parent terms: is a sexual dysfunction
Child terms with annotated genes: vasculogenic impotence (4)
Evidence codes: IDA direct assay; IEA electronic annotation; IEP expression pattern; IMP mutant phenotype

Associated genes (38):
- P2ry2 (purinergic receptor P2Y2): implicated, IDA PMID:19303093
- Bax (BCL2 associated X, apoptosis regulator): marker, IEP PMID:21235725
- Bcl2 (BCL2, apoptosis regulator): marker, IEP PMID:21235725 | implicated, IDA PMID:12394778
- Nos3 (nitric oxide synthase 3): marker, IEP PMID:20807325; IEP PMID:17420087; IEP PMID:29260891
- Bcl2l1 (Bcl2-like 1): implicated, IDA PMID:12394778
- Dynll1 (dynein light chain LC8-type 1): implicated, IMP PMID:17433082
- Fgf2 (fibroblast growth factor 2): implicated via orthology, IEA based on FGF2 (Hsa)
- P2ry1 (purinergic receptor P2Y1): implicated, IDA PMID:19303093
- Fabp4 (fatty acid binding protein 4): marker, IEP PMID:17137605
- Nos2 (nitric oxide synthase 2): marker, IEP PMID:19554009
- Sirt1 (sirtuin 1): marker, IEP PMID:24467772
- Mcam (melanoma cell adhesion molecule): marker, IEP PMID:24023647
- Thbd (thrombomodulin): marker via orthology, IEA based on THBD (Hsa)
- Prkg1 (protein kinase cGMP-dependent 1): marker, IEP PMID:17355372
- Pde5a (phosphodiesterase 5A): implicated, IMP PMID:15920460; IMP PMID:15578039; IMP PMID:15667904
- Ednra (endothelin receptor type A): marker, IEP PMID:17420087
- Cfl1 (cofilin 1): marker, IEP PMID:25444982; IEP PMID:25923835
- Hdac4 (histone deacetylase 4): marker via orthology, IEA based on HDAC4 (Hsa)
- Ccnd2 (cyclin D2): marker, IEP PMID:18068478
- Tgfb1 (transforming growth factor, beta 1): marker, IEP PMID:18778311; IEP PMID:27051243
- Akt1 (AKT serine/threonine kinase 1): implicated, IDA PMID:21235725
- Hdac3 (histone deacetylase 3): marker, IEP PMID:24636283
- Il6 (interleukin 6): marker, IEP PMID:24467772 | implicated, IMP PMID:21492407
- Cnr1 (cannabinoid receptor 1): implicated, IMP PMID:17850365
- Nos1 (nitric oxide synthase 1): implicated, IDA PMID:23522997; IDA PMID:23698784 | marker, IEP PMID:23535456
- Gja1 (gap junction protein, alpha 1): marker, IEP PMID:17146929
- Tnf (tumor necrosis factor): marker, IEP PMID:24467772
- Xrcc1 (X-ray repair cross complementing 1): implicated via orthology, IEA based on XRCC1 (Hsa)
- Ccnd1 (cyclin D1): marker, IEP PMID:17137605
- Edn1 (endothelin 1): marker, IEP PMID:17420087
- Agt (angiotensinogen): implicated, IDA PMID:17616753
- Bad (BCL2-associated agonist of cell death): implicated, IDA PMID:21235725
- Casp3 (caspase 3): marker, IEP PMID:21235725
- Kdr (kinase insert domain receptor): marker, IEP PMID:16422887
- Ager (advanced glycosylation end product-specific receptor): implicated, IDA PMID:23698784
- Adamtsl2 (ADAMTS-like 2): implicated via orthology, IEA based on Adamtsl2 (Mmu)
- Grk2 (G protein-coupled receptor kinase 2): implicated, IMP PMID:30226217
- Igfbp3 (insulin-like growth factor binding protein 3): marker, IEP PMID:21595839 | implicated, IMP PMID:24576658

Further genes annotated to more specific terms (3):
Angpt2 Apod Tgfbr2
